microRNA set: Unc5d
Species: Mus musculus
Database: miEAA, miRTarBase mature

microRNAs (10):
mmu-miR-466d-5p, mmu-miR-297c-5p, mmu-miR-466i-5p, mmu-miR-466k, mmu-miR-1194, mmu-miR-297a-5p, mmu-miR-1933-3p, mmu-miR-1903, mmu-miR-297b-5p, mmu-miR-466l-5p
